Organism: Mus musculus (genes given as human orthologs)
Source: ChEA3, literature ChIP-seq library
Content: genes bound by the factor in one published ChIP-seq study

Putative targets (147):
ACSL3, ADGRB3, ADGRD1, ADGRF2P, ADGRL3, AMDHD2, ANLN, ARHGAP22, ARID3B, ARID5B, ARL9, ARPP21, ASAP2, ATF5, ATN1, ATP13A2, ATP1A3, AURKC, BCCIP, BOLA3, BRD2, BRSK1, CARTPT, CBX7, CCDC7,
CDC42BPB, CDK5RAP2, CELF2, CHM, CHN1, CPE, CXXC4, DCXR, DKKL1, DPP6, DPYS, DYNLRB2, DYNLT1, EFCAB5, ELAVL4, ELOVL6, FAM156A, FBF1, FBXO36, FDXR, FGD5, FGF12, FOXRED1, FSHB, GABBR1,
GKAP1, GPC2, GPM6A, GRB10, GRIN2D, HAPLN4, HRH4, IFT20, IFT54, IL4I1, ITPR1, KARS1, KCTD15, KHDRBS1, KLF7, KLHL26, LHX5, LILRB3, LMTK3, LNX1, MAGEA2, MAGI2, MARCKS, MAST1, MMP16,
MRPS18B, MTUS1, MYCN, MYT1L, NEU2, NFKBIB, NUP62, PDLIM5, PFKFB2, PHB1, PHLDB2, PLD3, PLEKHB1, PON1, PPIA, PPP1R10, PRCP, PRKAR2A, PSMD8, PTPRU, PXDN, RAB3C, RBM15, RGS2, RPL26,
RTN1, RUNX1T1, SASH3, SCML2, SEMA6A, SERPINA10, SFI1, SIRT2, SLC17A6, SLC18A2, SLC4A1AP, SNAP25, SRMS, SRP9, SRPRA, SRSF3, SSBP3, STAG3, STMN4, TCF7L2, TEAD2, TMED6, TMEM98, TNFAIP1, TRIB2,
TRIP12, TRPM8, TSC22D1, TSN, TUBA4A, TUBB2A, TUBB2B, UBAP2L, UBASH3A, UBQLN2, UBTF, UGT1A5, UGT1A9, UPB1, UROS, USP17L9P, WDR13, WDR45B, WSB2, ZBTB38, ZFP37, ZWINT

Experiment (factor, PMID, method, cell type, species): NR4A2 19515692 CHIPCHIP MN9D MOUSE
